microRNA set: RAB38
Species: Homo sapiens
Database: miEAA, miRTarBase mature

microRNAs (3):
- hsa-miR-124-3p
- hsa-let-7b-5p
- hsa-miR-30a-5p
